Organism: Homo sapiens
Source: miEAA, miRTarBase mature

microRNAs (6):
hsa-miR-373-3p, hsa-miR-615-3p, hsa-miR-155-5p, hsa-miR-30c-5p, hsa-miR-27b-3p, hsa-miR-30e-3p

microRNA set: UBXN1
